GO term: endosome to lysosome transport of low-density lipoprotein particle
Species: Bos taurus
Database: Gene Ontology annotations
Description: The directed movement of low-density lipoprotein particle from endosomes to lysosomes.
Identifier: GO:0090117
Synonyms: endosome to lysosome transport of LDL
Parent terms: is a endosome to lysosome transport; is a vesicle-mediated cholesterol transport
Aspect: biological process
Evidence codes: IEA electronic annotation; ISS sequence or structural similarity

Genes annotated directly (2):
- ARL8B (ADP ribosylation factor like GTPase 8B): involved in, IEA; ISS
- TPCN2 (two pore segment channel 2): involved in, IEA
